Organism: Drosophila melanogaster
Source: Gene Ontology annotations
Aspect: biological process
Evidence codes: ISS sequence or structural similarity

Genes annotated directly (2):
- Stt3A (Catalytic subunit 3A of the oligosaccharyltransferase complex): involved in, ISS
- Stt3B (Catalytic subunit 3B of the oligosaccharyltransferase complex): involved in, ISS

GO term: protein co-translational transfer of dolichol-linked oligosaccharide
A N-linked protein glycosylation process in which the preassembled dolichol-linked oligosaccharide precursor is transfered post-translationally to an asparagine residue within the motif Asn-X-Ser/Thr of the target protein. This is mediated by the OSTA complex.
Identifier: GO:0180058
Synonyms: protein cotranslational transfer of dolichol-linked oligosaccharide; protein N-linked glycosylation via asparagine, co-translational; protein N-linked glycosylation via asparagine, cotranslational
Parent terms: is a glycoprotein biosynthetic process; part of protein N-linked glycosylation
